Organism: Homo sapiens
Source: DSigDB
Evidence: PubChem bioassay activity

Targets (1):
- GAA (alpha glucosidase): Potency 0.0366 uM; Potency 0.0517 uM; Potency 0.0651 uM

Compound: 1-DEOXYNOJIRIMYCIN
